sensitive to UV during mitotic S phase
Schizosaccharomyces pombe, PomBase single-locus phenotype annotations

A cell phenotype observed in the vegetative growth phase of the life cycle in which cells show increased sensitivity to ultraviolet light during S phase of the mitotic cell cycle.

Identifier: FYPO:0005624
Synonyms: decreased growth during cellular response to UV during mitotic S phase; decreased vegetative cell population growth during cellular response to UV during mitotic S phase; hypersensitive to UV during mitotic S phase; increased sensitivity to UV irradiation during mitotic S phase; sensitive to ultraviolet light during mitotic S phase; sensitive to UV during S phase during vegetative growth
Parent terms: is a sensitive to UV during vegetative growth

Genes whose perturbation gives this phenotype (5):
- eso1 (mitotic cohesin N-acetyltransferase/DNA polymerase eta Eso1 fusion protein): eso1-D147N (amino_acid_mutation, Not assayed or wild type, microscopy) PMID:26652183
- mre11 (Mre11 nuclease): mre11delta (deletion, microscopy) PMID:26652183
- rad51 (RecA family recombinase RAD51): rad51delta (deletion, microscopy) PMID:26652183
- rad8 (ATP-dependent chromatin remodeller/ubiquitin-protein ligase E3 Rad8): rad8delta (deletion, microscopy) PMID:26652183
- rhp18 (postreplication repair E3 ubiquitin-protein ligase): rhp18delta (deletion, microscopy) PMID:26652183
